Organism: Homo sapiens
Source: Harmonizome dataset PFOCR Pathway Figure Associations 2023
Set type: pathway

Genes (10):
- CD4 (CD4 molecule)
- CDC42 (cell division cycle 42)
- DNMT1 (DNA methyltransferase 1)
- LAT (linker for activation of T cells)
- LCK (LCK proto-oncogene, Src family tyrosine kinase)
- RAC1 (Rac family small GTPase 1)
- STAT3 (signal transducer and activator of transcription 3)
- VAV1 (vav guanine nucleotide exchange factor 1)
- VAV3 (vav guanine nucleotide exchange factor 3)
- ZAP70 (zeta chain of T cell receptor associated protein kinase 70)

Gene set: PMC2784121__F6
NPM-ALK oncogenic tyrosine kinase controls T cell identity by transcriptional regulation and epigenetic silencing in lymphoma cells (Pathway Figure Optical Character Recognition, )
Study: PMC2784121
Link: https://pfocr.wikipathways.org/figures/PMC2784121__F6.html
